# Intracellular calcium-release channel subunits (ICCRC)

Organism: Drosophila melanogaster
Source: FlyBase gene groups

Members (2):
- Itpr (Inositol 1,4,5,-trisphosphate receptor)
- RyR (Ryanodine receptor)

Identifier: FBgg0001877
Parent terms: subgroup of Calcium-activated ion channels (CAACT); subgroup of Calcium channel subunits (CAC)
